Bartter Syndrome
Homo sapiens, Comparative Toxicogenomics Database

Identifier: MESH:D001477

Marker or mechanism genes (4):
- CLCNKB (chloride voltage-gated channel Kb): PMID 10561751
- KCNJ1 (potassium inwardly rectifying channel subfamily J member 1): PMID 10561751, 12911542, 22275899
- REN (renin): PMID 15976003, 3519017, 929154
- SLC12A1 (solute carrier family 12 member 1): PMID 10561751
